Disease: 46,XY gonadal dysgenesis with minifascicular neuropathy
Species: Rattus norvegicus
Database: Rat Genome Database disease ontology annotations
Description: A gonadal dysgenesis that characterized by minifascicular neuropathy and that has material basis in mutation in the desert hedgehog gene (DHH).
Identifier: DOID:0051055
Synonyms: 46,XY Partial Gonadal Dysgenesis, with Minifascicular Neuropathy; GDMN
Parent terms: is a polyneuropathy; is a 46,XY complete gonadal dysgenesis
Evidence codes: ISO sequence orthology

Genes annotated directly (1):
- Dhh (desert hedgehog signaling molecule): ISO from CTD; ISO from OMIM; ISO from ClinVar PMID:25927242
